Organism: Homo sapiens
Source: miEAA, GO Annotations indirect mature

microRNAs (867):
hsa-let-7a-5p, hsa-let-7b-5p, hsa-let-7c-5p, hsa-let-7d-5p, hsa-let-7e-5p, hsa-let-7f-5p, hsa-let-7g-5p, hsa-let-7i-5p, hsa-miR-1-3p, hsa-miR-100-5p, hsa-miR-101-3p, hsa-miR-101-5p, hsa-miR-106a-3p, hsa-miR-106b-5p, hsa-miR-10a-5p, hsa-miR-10b-3p, hsa-miR-10b-5p, hsa-miR-1178-3p, hsa-miR-1180-3p, hsa-miR-1205, hsa-miR-1207-5p, hsa-miR-122-5p, hsa-miR-1226-3p, hsa-miR-1228-3p, hsa-miR-122b-5p,
hsa-miR-1233-5p, hsa-miR-1238-3p, hsa-miR-1238-5p, hsa-miR-124-3p, hsa-miR-1244, hsa-miR-1247-3p, hsa-miR-1249-5p, hsa-miR-1250-3p, hsa-miR-1251-3p, hsa-miR-1252-3p, hsa-miR-1252-5p, hsa-miR-125a-3p, hsa-miR-125a-5p, hsa-miR-125b-5p, hsa-miR-1264, hsa-miR-1266-3p, hsa-miR-1271-5p, hsa-miR-1275, hsa-miR-1276, hsa-miR-1277-5p, hsa-miR-1278, hsa-miR-128-3p, hsa-miR-1285-3p, hsa-miR-1288-5p, hsa-miR-1290,
hsa-miR-1291, hsa-miR-1292-3p, hsa-miR-1292-5p, hsa-miR-1293, hsa-miR-1295b-3p, hsa-miR-1295b-5p, hsa-miR-1296-3p, hsa-miR-1296-5p, hsa-miR-1301-3p, hsa-miR-1302, hsa-miR-1305, hsa-miR-1306-3p, hsa-miR-130b-5p, hsa-miR-132-3p, hsa-miR-1321, hsa-miR-1323, hsa-miR-1343-5p, hsa-miR-139-5p, hsa-miR-141-5p, hsa-miR-142-3p, hsa-miR-143-3p, hsa-miR-146a-5p, hsa-miR-146b-5p, hsa-miR-147b-3p, hsa-miR-148a-3p,
hsa-miR-148b-3p, hsa-miR-149-3p, hsa-miR-149-5p, hsa-miR-152-3p, hsa-miR-152-5p, hsa-miR-153-5p, hsa-miR-155-3p, hsa-miR-155-5p, hsa-miR-15a-3p, hsa-miR-15a-5p, hsa-miR-15b-5p, hsa-miR-16-5p, hsa-miR-17-3p, hsa-miR-17-5p, hsa-miR-181a-5p, hsa-miR-181b-5p, hsa-miR-181c-5p, hsa-miR-181d-5p, hsa-miR-182-3p, hsa-miR-182-5p, hsa-miR-1827, hsa-miR-183-5p, hsa-miR-185-3p, hsa-miR-185-5p, hsa-miR-186-3p,
hsa-miR-186-5p, hsa-miR-18a-3p, hsa-miR-18a-5p, hsa-miR-18b-5p, hsa-miR-1909-3p, hsa-miR-190a-3p, hsa-miR-191-5p, hsa-miR-1910-3p, hsa-miR-1912-3p, hsa-miR-1914-3p, hsa-miR-1915-5p, hsa-miR-192-5p, hsa-miR-193a-3p, hsa-miR-193b-3p, hsa-miR-193b-5p, hsa-miR-194-3p, hsa-miR-195-5p, hsa-miR-196a-3p, hsa-miR-196a-5p, hsa-miR-196b-5p, hsa-miR-197-3p, hsa-miR-1976, hsa-miR-198, hsa-miR-19a-3p, hsa-miR-19a-5p,
hsa-miR-19b-1-5p, hsa-miR-19b-2-5p, hsa-miR-19b-3p, hsa-miR-200b-3p, hsa-miR-200c-3p, hsa-miR-200c-5p, hsa-miR-202-3p, hsa-miR-203a-3p, hsa-miR-203a-5p, hsa-miR-203b-3p, hsa-miR-204-5p, hsa-miR-205-3p, hsa-miR-2052, hsa-miR-2053, hsa-miR-20a-5p, hsa-miR-21-5p, hsa-miR-211-3p, hsa-miR-2115-3p, hsa-miR-2116-3p, hsa-miR-212-3p, hsa-miR-214-3p, hsa-miR-215-5p, hsa-miR-216a-3p, hsa-miR-216a-5p, hsa-miR-216b-5p,
hsa-miR-218-5p, hsa-miR-219a-1-3p, hsa-miR-219a-2-3p, hsa-miR-219b-3p, hsa-miR-22-3p, hsa-miR-221-3p, hsa-miR-222-3p, hsa-miR-223-5p, hsa-miR-224-5p, hsa-miR-2276-3p, hsa-miR-2355-5p, hsa-miR-23a-3p, hsa-miR-24-3p, hsa-miR-2467-3p, hsa-miR-25-3p, hsa-miR-26a-5p, hsa-miR-26b-5p, hsa-miR-27a-3p, hsa-miR-27b-3p, hsa-miR-296-3p, hsa-miR-297, hsa-miR-298, hsa-miR-299-5p, hsa-miR-302a-5p, hsa-miR-302b-5p,
hsa-miR-302d-5p, hsa-miR-302f, hsa-miR-3065-3p, hsa-miR-3065-5p, hsa-miR-3074-3p, hsa-miR-30a-3p, hsa-miR-30a-5p, hsa-miR-30b-5p, hsa-miR-30c-1-3p, hsa-miR-30c-2-3p, hsa-miR-30c-5p, hsa-miR-30d-3p, hsa-miR-30d-5p, hsa-miR-30e-3p, hsa-miR-30e-5p, hsa-miR-31-3p, hsa-miR-31-5p, hsa-miR-3117-5p, hsa-miR-3120-5p, hsa-miR-3121-3p, hsa-miR-3122, hsa-miR-3123, hsa-miR-3124-3p, hsa-miR-3125, hsa-miR-3126-5p,
hsa-miR-3127-3p, hsa-miR-3128, hsa-miR-3133, hsa-miR-3135b, hsa-miR-3136-5p, hsa-miR-3144-5p, hsa-miR-3145-5p, hsa-miR-3149, hsa-miR-3150a-3p, hsa-miR-3153, hsa-miR-3154, hsa-miR-3157-3p, hsa-miR-3160-3p, hsa-miR-3162-5p, hsa-miR-3163, hsa-miR-3165, hsa-miR-3167, hsa-miR-3170, hsa-miR-3173-3p, hsa-miR-3174, hsa-miR-3175, hsa-miR-3179, hsa-miR-3180-5p, hsa-miR-3184-5p, hsa-miR-3185,
hsa-miR-3187-3p, hsa-miR-3187-5p, hsa-miR-3190-3p, hsa-miR-3191-3p, hsa-miR-3198, hsa-miR-32-3p, hsa-miR-3200-5p, hsa-miR-3202, hsa-miR-320a-3p, hsa-miR-320c, hsa-miR-323a-5p, hsa-miR-324-3p, hsa-miR-324-5p, hsa-miR-326, hsa-miR-328-3p, hsa-miR-329-3p, hsa-miR-329-5p, hsa-miR-330-5p, hsa-miR-331-3p, hsa-miR-335-3p, hsa-miR-335-5p, hsa-miR-339-5p, hsa-miR-33a-3p, hsa-miR-33a-5p, hsa-miR-340-3p,
hsa-miR-340-5p, hsa-miR-34a-5p, hsa-miR-34b-3p, hsa-miR-34c-5p, hsa-miR-3529-3p, hsa-miR-3606-3p, hsa-miR-3609, hsa-miR-361-3p, hsa-miR-361-5p, hsa-miR-3612, hsa-miR-3613-3p, hsa-miR-3619-5p, hsa-miR-362-3p, hsa-miR-362-5p, hsa-miR-3622a-3p, hsa-miR-3622b-3p, hsa-miR-3622b-5p, hsa-miR-363-5p, hsa-miR-3652, hsa-miR-3658, hsa-miR-365a-3p, hsa-miR-3662, hsa-miR-3663-3p, hsa-miR-3663-5p, hsa-miR-3664-3p,
hsa-miR-3664-5p, hsa-miR-3665, hsa-miR-3667-3p, hsa-miR-3667-5p, hsa-miR-3672, hsa-miR-3674, hsa-miR-3675-3p, hsa-miR-3675-5p, hsa-miR-3677-5p, hsa-miR-3681-3p, hsa-miR-3685, hsa-miR-3688-3p, hsa-miR-3689d, hsa-miR-369-3p, hsa-miR-3691-3p, hsa-miR-370-3p, hsa-miR-370-5p, hsa-miR-3714, hsa-miR-371a-5p, hsa-miR-371b-5p, hsa-miR-372-5p, hsa-miR-373-5p, hsa-miR-374a-3p, hsa-miR-374a-5p, hsa-miR-374b-5p,
hsa-miR-375-3p, hsa-miR-377-3p, hsa-miR-377-5p, hsa-miR-378a-3p, hsa-miR-378a-5p, hsa-miR-378g, hsa-miR-379-3p, hsa-miR-380-3p, hsa-miR-381-3p, hsa-miR-382-3p, hsa-miR-382-5p, hsa-miR-383-3p, hsa-miR-383-5p, hsa-miR-384, hsa-miR-3913-5p, hsa-miR-3916, hsa-miR-3919, hsa-miR-3926, hsa-miR-3929, hsa-miR-3934-5p, hsa-miR-3941, hsa-miR-3943, hsa-miR-3977, hsa-miR-3978, hsa-miR-409-3p,
hsa-miR-410-3p, hsa-miR-411-3p, hsa-miR-421, hsa-miR-423-3p, hsa-miR-423-5p, hsa-miR-424-5p, hsa-miR-425-3p, hsa-miR-425-5p, hsa-miR-4255, hsa-miR-4257, hsa-miR-4262, hsa-miR-4264, hsa-miR-4267, hsa-miR-4270, hsa-miR-4271, hsa-miR-4275, hsa-miR-4276, hsa-miR-4279, hsa-miR-4283, hsa-miR-4284, hsa-miR-429, hsa-miR-4298, hsa-miR-4300, hsa-miR-4302, hsa-miR-4307,
hsa-miR-4309, hsa-miR-431-3p, hsa-miR-4312, hsa-miR-4314, hsa-miR-4328, hsa-miR-4418, hsa-miR-4424, hsa-miR-4430, hsa-miR-4433a-3p, hsa-miR-4433b-3p, hsa-miR-4434, hsa-miR-4435, hsa-miR-4436b-5p, hsa-miR-4439, hsa-miR-4441, hsa-miR-4442, hsa-miR-4443, hsa-miR-4445-5p, hsa-miR-4446-3p, hsa-miR-4447, hsa-miR-4448, hsa-miR-4450, hsa-miR-4453, hsa-miR-4458, hsa-miR-4464,
hsa-miR-4468, hsa-miR-4470, hsa-miR-4472, hsa-miR-4474-5p, hsa-miR-4478, hsa-miR-4481, hsa-miR-4483, hsa-miR-4486, hsa-miR-4487, hsa-miR-4489, hsa-miR-4492, hsa-miR-4495, hsa-miR-4496, hsa-miR-4498, hsa-miR-449a, hsa-miR-449b-5p, hsa-miR-4500, hsa-miR-450a-1-3p, hsa-miR-4510, hsa-miR-4513, hsa-miR-4514, hsa-miR-4516, hsa-miR-451b, hsa-miR-4522, hsa-miR-4525,
hsa-miR-4527, hsa-miR-4528, hsa-miR-4530, hsa-miR-4533, hsa-miR-4534, hsa-miR-4537, hsa-miR-4538, hsa-miR-4540, hsa-miR-455-3p, hsa-miR-4637, hsa-miR-4641, hsa-miR-4642, hsa-miR-4645-5p, hsa-miR-4648, hsa-miR-4649-3p, hsa-miR-4652-5p, hsa-miR-4655-5p, hsa-miR-4659a-3p, hsa-miR-4659b-3p, hsa-miR-4665-5p, hsa-miR-4670-3p, hsa-miR-4673, hsa-miR-4677-3p, hsa-miR-4679, hsa-miR-4682,
hsa-miR-4684-5p, hsa-miR-4688, hsa-miR-4691-3p, hsa-miR-4691-5p, hsa-miR-4692, hsa-miR-4695-5p, hsa-miR-4701-5p, hsa-miR-4703-3p, hsa-miR-4709-5p, hsa-miR-4711-3p, hsa-miR-4713-5p, hsa-miR-4716-3p, hsa-miR-4716-5p, hsa-miR-4717-5p, hsa-miR-4721, hsa-miR-4722-3p, hsa-miR-4722-5p, hsa-miR-4723-5p, hsa-miR-4724-5p, hsa-miR-4725-3p, hsa-miR-4728-5p, hsa-miR-4729, hsa-miR-4731-3p, hsa-miR-4732-5p, hsa-miR-4735-3p,
hsa-miR-4736, hsa-miR-4739, hsa-miR-4743-5p, hsa-miR-4745-5p, hsa-miR-4748, hsa-miR-4753-3p, hsa-miR-4755-3p, hsa-miR-4756-5p, hsa-miR-4760-3p, hsa-miR-4763-3p, hsa-miR-4766-5p, hsa-miR-4768-3p, hsa-miR-4770, hsa-miR-4772-3p, hsa-miR-4772-5p, hsa-miR-4773, hsa-miR-4775, hsa-miR-4779, hsa-miR-4781-3p, hsa-miR-4786-5p, hsa-miR-4789-3p, hsa-miR-4789-5p, hsa-miR-4793-3p, hsa-miR-4793-5p, hsa-miR-4796-3p,
hsa-miR-4797-3p, hsa-miR-4797-5p, hsa-miR-4799-5p, hsa-miR-4801, hsa-miR-484, hsa-miR-485-5p, hsa-miR-486-3p, hsa-miR-487b-3p, hsa-miR-491-5p, hsa-miR-495-3p, hsa-miR-495-5p, hsa-miR-496, hsa-miR-497-3p, hsa-miR-497-5p, hsa-miR-498-5p, hsa-miR-499b-5p, hsa-miR-5001-5p, hsa-miR-5002-5p, hsa-miR-5003-5p, hsa-miR-5004-3p, hsa-miR-5008-5p, hsa-miR-5009-3p, hsa-miR-500b-3p, hsa-miR-500b-5p, hsa-miR-501-5p,
hsa-miR-5010-5p, hsa-miR-5011-5p, hsa-miR-504-3p, hsa-miR-505-3p, hsa-miR-505-5p, hsa-miR-508-5p, hsa-miR-5087, hsa-miR-509-3-5p, hsa-miR-509-5p, hsa-miR-5093, hsa-miR-510-5p, hsa-miR-511-5p, hsa-miR-512-5p, hsa-miR-513a-3p, hsa-miR-513a-5p, hsa-miR-513c-3p, hsa-miR-5189-5p, hsa-miR-518a-5p, hsa-miR-5190, hsa-miR-5192, hsa-miR-5193, hsa-miR-5194, hsa-miR-520a-5p, hsa-miR-520d-5p, hsa-miR-520g-3p,
hsa-miR-520h, hsa-miR-524-5p, hsa-miR-525-5p, hsa-miR-526b-5p, hsa-miR-527, hsa-miR-532-3p, hsa-miR-544b, hsa-miR-545-3p, hsa-miR-548a-5p, hsa-miR-548ab, hsa-miR-548ac, hsa-miR-548ad-5p, hsa-miR-548ae-3p, hsa-miR-548ae-5p, hsa-miR-548ah-3p, hsa-miR-548aj-3p, hsa-miR-548ak, hsa-miR-548am-3p, hsa-miR-548am-5p, hsa-miR-548ao-5p, hsa-miR-548ap-5p, hsa-miR-548aq-3p, hsa-miR-548aq-5p, hsa-miR-548ar-5p, hsa-miR-548as-3p,
hsa-miR-548as-5p, hsa-miR-548at-5p, hsa-miR-548au-3p, hsa-miR-548au-5p, hsa-miR-548av-5p, hsa-miR-548ax, hsa-miR-548ay-5p, hsa-miR-548az-5p, hsa-miR-548b-3p, hsa-miR-548b-5p, hsa-miR-548bb-3p, hsa-miR-548bb-5p, hsa-miR-548c-3p, hsa-miR-548c-5p, hsa-miR-548d-3p, hsa-miR-548d-5p, hsa-miR-548h-3p, hsa-miR-548h-5p, hsa-miR-548i, hsa-miR-548j-3p, hsa-miR-548j-5p, hsa-miR-548k, hsa-miR-548l, hsa-miR-548m, hsa-miR-548n,
hsa-miR-548o-5p, hsa-miR-548p, hsa-miR-548q, hsa-miR-548s, hsa-miR-548t-5p, hsa-miR-548w, hsa-miR-548x-3p, hsa-miR-548y, hsa-miR-548z, hsa-miR-550a-3p, hsa-miR-552-3p, hsa-miR-5579-5p, hsa-miR-558, hsa-miR-5580-3p, hsa-miR-5581-3p, hsa-miR-5582-5p, hsa-miR-5585-3p, hsa-miR-5585-5p, hsa-miR-5586-3p, hsa-miR-5588-3p, hsa-miR-559, hsa-miR-5590-5p, hsa-miR-5591-5p, hsa-miR-567, hsa-miR-5680,
hsa-miR-5681a, hsa-miR-5688, hsa-miR-569, hsa-miR-5690, hsa-miR-5692b, hsa-miR-5692c, hsa-miR-5693, hsa-miR-5694, hsa-miR-5696, hsa-miR-5698, hsa-miR-570-3p, hsa-miR-5700, hsa-miR-5703, hsa-miR-5704, hsa-miR-571, hsa-miR-574-5p, hsa-miR-579-3p, hsa-miR-582-5p, hsa-miR-588, hsa-miR-589-3p, hsa-miR-595, hsa-miR-597-3p, hsa-miR-600, hsa-miR-603, hsa-miR-605-3p,
hsa-miR-6069, hsa-miR-6072, hsa-miR-6073, hsa-miR-6076, hsa-miR-6077, hsa-miR-6079, hsa-miR-6086, hsa-miR-6088, hsa-miR-6089, hsa-miR-6090, hsa-miR-612, hsa-miR-6127, hsa-miR-6129, hsa-miR-6130, hsa-miR-6131, hsa-miR-6133, hsa-miR-6134, hsa-miR-615-3p, hsa-miR-616-5p, hsa-miR-624-5p, hsa-miR-625-5p, hsa-miR-626, hsa-miR-627-5p, hsa-miR-634, hsa-miR-642a-3p,
hsa-miR-642b-3p, hsa-miR-648, hsa-miR-649, hsa-miR-6499-3p, hsa-miR-650, hsa-miR-6500-3p, hsa-miR-6503-5p, hsa-miR-6507-3p, hsa-miR-6507-5p, hsa-miR-6509-3p, hsa-miR-6509-5p, hsa-miR-6510-3p, hsa-miR-6510-5p, hsa-miR-6511a-3p, hsa-miR-6511a-5p, hsa-miR-6511b-3p, hsa-miR-6512-3p, hsa-miR-6513-5p, hsa-miR-6514-5p, hsa-miR-6516-5p, hsa-miR-652-3p, hsa-miR-653-5p, hsa-miR-654-3p, hsa-miR-655-5p, hsa-miR-656-3p,
hsa-miR-657, hsa-miR-660-3p, hsa-miR-661, hsa-miR-664a-3p, hsa-miR-664b-3p, hsa-miR-665, hsa-miR-668-3p, hsa-miR-670-3p, hsa-miR-6715a-3p, hsa-miR-6716-5p, hsa-miR-6720-5p, hsa-miR-6721-5p, hsa-miR-6722-3p, hsa-miR-6726-5p, hsa-miR-6727-3p, hsa-miR-6728-3p, hsa-miR-6731-5p, hsa-miR-6733-3p, hsa-miR-6733-5p, hsa-miR-6734-3p, hsa-miR-6734-5p, hsa-miR-6735-3p, hsa-miR-6738-5p, hsa-miR-6739-5p, hsa-miR-6741-5p,
hsa-miR-6743-5p, hsa-miR-6745, hsa-miR-6747-3p, hsa-miR-6748-5p, hsa-miR-6749-3p, hsa-miR-675-3p, hsa-miR-6750-5p, hsa-miR-6751-5p, hsa-miR-6754-5p, hsa-miR-6755-3p, hsa-miR-6756-3p, hsa-miR-6756-5p, hsa-miR-6757-3p, hsa-miR-6758-5p, hsa-miR-676-5p, hsa-miR-6760-5p, hsa-miR-6761-5p, hsa-miR-6763-5p, hsa-miR-6765-3p, hsa-miR-6766-5p, hsa-miR-6768-5p, hsa-miR-6769a-5p, hsa-miR-6769b-5p, hsa-miR-6770-5p, hsa-miR-6771-3p,
hsa-miR-6775-3p, hsa-miR-6777-5p, hsa-miR-6778-3p, hsa-miR-6778-5p, hsa-miR-6780b-5p, hsa-miR-6782-5p, hsa-miR-6783-5p, hsa-miR-6785-5p, hsa-miR-6787-3p, hsa-miR-6788-3p, hsa-miR-6788-5p, hsa-miR-6792-3p, hsa-miR-6794-5p, hsa-miR-6795-5p, hsa-miR-6797-3p, hsa-miR-6797-5p, hsa-miR-6798-3p, hsa-miR-6798-5p, hsa-miR-6799-5p, hsa-miR-6803-5p, hsa-miR-6804-5p, hsa-miR-6806-5p, hsa-miR-6807-5p, hsa-miR-6808-5p, hsa-miR-6810-5p,
hsa-miR-6815-5p, hsa-miR-6817-3p, hsa-miR-6819-3p, hsa-miR-6822-5p, hsa-miR-6825-5p, hsa-miR-6826-3p, hsa-miR-6827-3p, hsa-miR-6827-5p, hsa-miR-6830-3p, hsa-miR-6832-5p, hsa-miR-6838-3p, hsa-miR-6838-5p, hsa-miR-6843-3p, hsa-miR-6845-3p, hsa-miR-6847-5p, hsa-miR-6848-3p, hsa-miR-6849-3p, hsa-miR-6851-5p, hsa-miR-6855-3p, hsa-miR-6855-5p, hsa-miR-6856-5p, hsa-miR-6857-3p, hsa-miR-6857-5p, hsa-miR-6859-5p, hsa-miR-6860,
hsa-miR-6864-3p, hsa-miR-6865-5p, hsa-miR-6867-5p, hsa-miR-6868-3p, hsa-miR-6868-5p, hsa-miR-6870-5p, hsa-miR-6872-3p, hsa-miR-6873-3p, hsa-miR-6873-5p, hsa-miR-6875-3p, hsa-miR-6875-5p, hsa-miR-6876-3p, hsa-miR-6877-3p, hsa-miR-6878-5p, hsa-miR-6883-5p, hsa-miR-6884-5p, hsa-miR-6885-3p, hsa-miR-6886-3p, hsa-miR-6887-5p, hsa-miR-6888-3p, hsa-miR-6889-5p, hsa-miR-6890-5p, hsa-miR-6891-3p, hsa-miR-6891-5p, hsa-miR-6893-3p,
hsa-miR-6893-5p, hsa-miR-7-1-3p, hsa-miR-7-2-3p, hsa-miR-7-5p, hsa-miR-7106-5p, hsa-miR-7109-3p, hsa-miR-7109-5p, hsa-miR-7110-3p, hsa-miR-7111-5p, hsa-miR-7112-5p, hsa-miR-7150, hsa-miR-7158-3p, hsa-miR-7160-5p, hsa-miR-7162-3p, hsa-miR-744-5p, hsa-miR-759, hsa-miR-760, hsa-miR-761, hsa-miR-762, hsa-miR-764, hsa-miR-765, hsa-miR-766-3p, hsa-miR-766-5p, hsa-miR-769-5p, hsa-miR-7703,
hsa-miR-7845-5p, hsa-miR-7847-3p, hsa-miR-7856-5p, hsa-miR-7976, hsa-miR-7977, hsa-miR-8054, hsa-miR-8063, hsa-miR-8068, hsa-miR-8076, hsa-miR-8081, hsa-miR-8082, hsa-miR-8084, hsa-miR-8085, hsa-miR-8485, hsa-miR-873-3p, hsa-miR-874-3p, hsa-miR-876-3p, hsa-miR-876-5p, hsa-miR-877-3p, hsa-miR-887-5p, hsa-miR-889-3p, hsa-miR-892b, hsa-miR-9-5p, hsa-miR-920, hsa-miR-921,
hsa-miR-92a-1-5p, hsa-miR-92a-2-5p, hsa-miR-92a-3p, hsa-miR-92b-3p, hsa-miR-93-3p, hsa-miR-935, hsa-miR-937-5p, hsa-miR-938, hsa-miR-939-3p, hsa-miR-939-5p, hsa-miR-940, hsa-miR-941, hsa-miR-942-3p, hsa-miR-943, hsa-miR-944, hsa-miR-96-5p, hsa-miR-98-5p

microRNA set: cellular response to heat (GO:0034605)
